ANAPC4
Homo sapiens, Harmonizome dataset Pathway Commons Protein-Protein Interactions

anaphase promoting complex subunit 4. A large protein complex, termed the anaphase-promoting complex (APC), or the cyclosome, promotes metaphase-anaphase transition by ubiquitinating its specific substrates such as mitotic cyclins and anaphase inhibitor, which are subsequently degraded by the 26S proteasome. Biochemical studies have shown that the vertebrate APC contains eight subunits. The composition of the APC is highly conserved in organisms from yeast to humans. The exact function of this gene product is not known. Two transcript variants encoding different isoforms have been found for this gene. [provided by RefSeq, Nov 2013] (NCBI Entrez Gene Database, 29945)

Link: http://www.ncbi.nlm.nih.gov/gene/29945
Set type: interacting protein
Association: protein-protein associations from low-throughput or high-throughput protein-protein interaction data
Measurement: association by data aggregation

Genes (194):
TMOD3, CDC20, PSMD11, CDK17, MAD1L1, PSMA3, PSMD12, IDE, PPL, UBE2D1, CKS2, CDC23, WEE1, MISP, FOLR1, TJP1, ZWINT, HNRNPA1, SKP1, SH3KBP1, MDC1, CCNA2, TRIM29, NSUN2, CDK5,
BSG, ANAPC13, PSMA8, NUDC, EIF4A1, PSMD13, SPRR2A, TYMP, PSMA7, CAPZA2, PSMC4, ASAH1, CDC26, GNB1, KNSTRN, TRIM33, CPS1, SSBP1, CDC25C, CDKN1C, KIF20A, PRPF8, XPNPEP3, TOR1AIP1, RAD21,
SPTBN2, PPP1R12A, PSMC6, PKMYT1, PSMD1, KIF24, HECW2, PSME1, DDX5, NEK2, KNL1, PSMA6, PAXIP1, PSMD7, CDC27, CDH1, PSMA4, UBC, CDKN1B, SPECC1, NUF2, PSMB10, PSME4, PSMF1, ANAPC16,
PSMD14, SKP2, PSMC2, PSMD2, HSPA9, PSMB2, NUDT5, PPP1CA, DSN1, PGK1, PSMC1, SLC25A24, CDKN1A, CCNB2, SNRNP200, ARF4, PDLIM7, GDI2, EFTUD2, BUB1B, PSMB5, UBE2C, DCPS, PSMD3, BCLAF1,
PMF1, BUB1, AHSG, FZR1, CKS1B, CORO1C, NDC80, MIS12, ANAPC15, ANAPC7, PHGDH, DYNC1H1, PSMC3, PTEN, SPC24, ANAPC5, KIF18A, PSMB3, ANAPC10, HOMER3, PSMB6, HOMER1, PSME3, TP53BP1, TUBG1,
SVIL, PSMB9, PSMD5, APC2, PSMB8, GNB4, COPS2, C1orf52, PSMB1, HNRNPU, ANAPC11, IQGAP1, GNAI2, SUMO2, PKM, BUB3, DNAJA1, SPRR2E, ESPL1, ACACA, NSL1, PLK1, SPRR2B, FAM199X, CDK1,
SERPINB5, AURKA, PSMD9, PSMB4, UBR5, PSMD6, PSMA5, INSR, SNRNP40, PSMA1, RCN1, AAR2, NEXN, GNB2, MAD2L1, ANAPC1, PSMC5, PAGR1, TUBA3C, BRCC3, PSME2, PSMD8, PTTG1, CCNB1, FBXO5,
ANXA8, ANXA8L1, CDC16, CA2, PSMD4, SPC25, EZR, PSMB7, ACTR3, PSMA2, HNRNPA1L2, PPIA, PHF8, PALM2AKAP2, ANXA4, PSMD10, SOX2, ANAPC2, CCNO
